Organism: Homo sapiens
Source: Enrichr library lncHUB lncRNA Co-Expression
Set type: genes whose expression correlates most with the named gene across public RNA-seq samples
Resource: https://amp.pharm.mssm.edu/lnchub/

Genes (100):
- HIRA (histone cell cycle regulator)
- ST3GAL1 (ST3 beta-galactoside alpha-2,3-sialyltransferase 1)
- NUPR1 (nuclear protein 1, transcriptional regulator)
- TCTN3 (tectonic family member 3)
- MTCH1 (mitochondrial carrier 1)
- NPNT (nephronectin)
- LMO3 (LIM domain only 3)
- NKX2-1 (NK2 homeobox 1)
- CYRIA (CYFIP related Rac1 interactor A)
- CLIC2 (CLIC family member 2)
- TMT1A (thiol methyltransferase 1A)
- SLC26A7 (solute carrier family 26 member 7)
- ENTPD1 (ectonucleoside triphosphate diphosphohydrolase 1)
- RIOX2 (ribosomal oxygenase 2)
- LIPG (lipase G, endothelial type)
- ZMAT4 (zinc finger matrin-type 4)
- BCAP29 (B cell receptor associated protein 29)
- FRMD3 (FERM domain containing 3)
- SERGEF (secretion regulating guanine nucleotide exchange factor)
- TG (thyroglobulin)
- DIO1 (iodothyronine deiodinase 1)
- C16orf46 (chromosome 16 open reading frame 46)
- HHEX (hematopoietically expressed homeobox)
- FSCN2 (fascin actin-bundling protein 2, retinal)
- WDR41 (WD repeat domain 41)
- MUC15 (mucin 15, cell surface associated)
- KCNAB1 (potassium voltage-gated channel subfamily A regulatory beta subunit 1)
- RILP (Rab interacting lysosomal protein)
- SORBS2 (sorbin and SH3 domain containing 2)
- ATOH8 (atonal bHLH transcription factor 8)
- SELENOV (selenoprotein V)
- VEGFC (vascular endothelial growth factor C)
- FAM167A (family with sequence similarity 167 member A)
- BMP8A (bone morphogenetic protein 8a)
- NALF2 (NALCN channel auxiliary factor 2)
- GRIN2C (glutamate ionotropic receptor NMDA type subunit 2C)
- SLC30A2 (solute carrier family 30 member 2)
- INPP5J (inositol polyphosphate-5-phosphatase J)
- TMED4 (transmembrane p24 trafficking protein 4)
- TMEM243 (transmembrane protein 243)
- PDE8B (phosphodiesterase 8B)
- EIF2B2 (eukaryotic translation initiation factor 2B subunit beta)
- CREB3L2 (cAMP responsive element binding protein 3 like 2)
- SPRING1 (SREBF pathway regulator in golgi 1)
- KHDRBS2 (KH RNA binding domain containing, signal transduction associated 2)
- IYD (iodotyrosine deiodinase)
- TXNL1 (thioredoxin like 1)
- IPCEF1 (interaction protein for cytohesin exchange factors 1)
- SNTA1 (syntrophin alpha 1)
- SLC26A4 (solute carrier family 26 member 4)
- KCNJ16 (potassium inwardly rectifying channel subfamily J member 16)
- C22orf39 (chromosome 22 open reading frame 39)
- DIO2 (iodothyronine deiodinase 2)
- B3GNT9 (UDP-GlcNAc:betaGal beta-1,3-N-acetylglucosaminyltransferase 9)
- SYTL3 (synaptotagmin like 3)
- CTSB (cathepsin B)
- ADIG (adipogenin)
- REEP5 (receptor accessory protein 5)
- TPO (thyroid peroxidase)
- TSHR (thyroid stimulating hormone receptor)
- SFTA3 (surfactant associated 3)
- MT1F (metallothionein 1F)
- CRYBG3 (crystallin beta-gamma domain containing 3)
- NDUFB2 (NADH:ubiquinone oxidoreductase subunit B2)
- TRMT9B (tRNA methyltransferase 9B (putative))
- MXRA7 (matrix remodeling associated 7)
- ADCY9 (adenylate cyclase 9)
- RSPH6A (radial spoke head 6 homolog A)
- CLIC3 (CLIC family member 3)
- TPMT (thiopurine S-methyltransferase)
- ST6GAL2 (ST6 beta-galactoside alpha-2,6-sialyltransferase 2)
- PBX3 (PBX homeobox 3)
- OR2W3 (olfactory receptor family 2 subfamily W member 3)
- PEF1 (penta-EF-hand domain containing 1)
- LPCAT2 (lysophosphatidylcholine acyltransferase 2)
- TMEM233 (transmembrane protein 233)
- KCNJ15 (potassium inwardly rectifying channel subfamily J member 15)
- DMRT3 (doublesex and mab-3 related transcription factor 3)
- EPO (erythropoietin)
- MATN2 (matrilin 2)
- CLN5 (CLN5 lysosomal BMP synthase)
- MESD (mesoderm development LRP chaperone)
- SLC25A29 (solute carrier family 25 member 29)
- PAX8 (paired box 8)
- IFTAP (intraflagellar transport associated protein)
- ESAM (endothelial cell adhesion molecule)
- STX12 (syntaxin 12)
- PLPP3 (phospholipid phosphatase 3)
- PEBP1 (phosphatidylethanolamine binding protein 1)
- C16orf89 (chromosome 16 open reading frame 89)
- CCDC28A (coiled-coil domain containing 28A)
- OTOS (otospiralin)
- LRRC2 (leucine rich repeat containing 2)
- NPM2 (nucleophosmin/nucleoplasmin 2)
- LYRM9 (LYR motif containing 9)
- CPQ (carboxypeptidase Q)
- DUOX1 (dual oxidase 1)
- AKT2 (AKT serine/threonine kinase 2)
- TMEM50B (transmembrane protein 50B)
- FOXE1 (forkhead box E1)

Gene set: LINC00881
